GO term: positive regulation of type B pancreatic cell proliferation
Species: Canis lupus familiaris
Database: Gene Ontology annotations
Description: Any process that activates or increases the frequency, rate or extent of type B pancreatic cell proliferation.
Identifier: GO:1904692
Synonyms: positive regulation of pancreatic B cell proliferation; positive regulation of pancreatic beta cell proliferation; up regulation of pancreatic B cell proliferation; up regulation of pancreatic beta cell proliferation; up regulation of type B pancreatic cell proliferation; up-regulation of pancreatic B cell proliferation
Parent terms: is a positive regulation of epithelial cell proliferation; is a regulation of type B pancreatic cell proliferation
Regulates: positively regulates type B pancreatic cell proliferation
Aspect: biological process
Evidence codes: IEA electronic annotation

Genes annotated directly (1):
- PTPRN (protein tyrosine phosphatase receptor type N): involved in, IEA
